Gene set: tbx3
Organism: Homo sapiens
Source: Harmonizome dataset GeneRIF Biological Term Annotations
Set type: biological term
Association: gene-biological term associations from literature-supported statements describing functions of genes
Measurement: association by literature curation
T-box 3. This gene is a member of a phylogenetically conserved family of genes that share a common DNA-binding domain, the T-box. T-box genes encode transcription factors involved in the regulation of developmental processes. This protein is a transcriptional repressor and is thought to play a role in the anterior/posterior axis of the tetrapod forelimb. Mutations in this gene cause ulnar-mammary syndrome, affecting limb, apocrine gland, tooth, hair, and genital development. Alternative splicing of this gene results in three transcript variants encoding different isoforms; however, the full length nature of one variant has not been determined. [provided by RefSeq, Jul 2008] (NCBI Entrez Gene Database, 6926)

Genes (11):
- GJA1 (gap junction protein alpha 1)
- CDH1 (cadherin 1)
- SHMT1 (serine hydroxymethyltransferase 1)
- JUN (Jun proto-oncogene, AP-1 transcription factor subunit)
- TBX3 (T-box transcription factor 3)
- CDKN1A (cyclin dependent kinase inhibitor 1A)
- UTRN (utrophin)
- TGFB1 (transforming growth factor beta 1)
- PTEN (phosphatase and tensin homolog)
- CDKN2A (cyclin dependent kinase inhibitor 2A)
- TBX2 (T-box transcription factor 2)
